TG(20:3(5Z,8Z,11Z)/20:5(5Z,8Z,11Z,14Z,17Z)/o-18:0)
Homo sapiens, Harmonizome dataset HMDB Metabolites of Enzymes

Link: http://www.hmdb.ca/metabolites/HMDB51354
Set type: metabolite
Association: protein-metabolite associations by manual literature curation
Measurement: association by literature curation

Genes (34):
APOA1, APOA4, APOA5, APOB, APOC3, APOE, CD36, CEL, CES1, CETP, CPT1A, CPT1B, CPT2, DGAT1, DGAT2, LIPA, LIPC, LIPE, LIPF, LIPG, LPL, MGLL, MOGAT1, MOGAT2, MOGAT3,
MTTP, P4HB, PLB1, PNLIP, PNLIPRP1, PNLIPRP2, PNPLA3, PNPLA4, SLC27A1
